CLCN3
Homo sapiens, miEAA, miRTarBase mature

microRNAs (59):
- hsa-miR-1-3p
- hsa-miR-122b-5p
- hsa-miR-1299
- hsa-miR-130a-3p
- hsa-miR-130b-3p
- hsa-miR-148b-3p
- hsa-miR-15a-5p
- hsa-miR-16-2-3p
- hsa-miR-183-3p
- hsa-miR-195-3p
- hsa-miR-206
- hsa-miR-301a-3p
- hsa-miR-301b-3p
- hsa-miR-302a-3p
- hsa-miR-302b-3p
- hsa-miR-302c-3p
- hsa-miR-302d-3p
- hsa-miR-302e
- hsa-miR-3182
- hsa-miR-3185
- hsa-miR-3201
- hsa-miR-335-5p
- hsa-miR-3616-5p
- hsa-miR-3666
- hsa-miR-3668
- hsa-miR-372-3p
- hsa-miR-373-3p
- hsa-miR-4282
- hsa-miR-4295
- hsa-miR-4473
- hsa-miR-4484
- hsa-miR-454-3p
- hsa-miR-4635
- hsa-miR-4671-3p
- hsa-miR-4782-5p
- hsa-miR-516b-5p
- hsa-miR-519a-3p
- hsa-miR-519b-3p
- hsa-miR-519c-3p
- hsa-miR-520a-3p
- hsa-miR-520b-3p
- hsa-miR-520c-3p
- hsa-miR-520d-3p
- hsa-miR-520e-3p
- hsa-miR-539-5p
- hsa-miR-548ag
- hsa-miR-548ai
- hsa-miR-548an
- hsa-miR-548b-3p
- hsa-miR-548ba
- hsa-miR-548m
- hsa-miR-5582-3p
- hsa-miR-570-5p
- hsa-miR-5706
- hsa-miR-573
- hsa-miR-6128
- hsa-miR-613
- hsa-miR-6768-3p
- hsa-miR-875-3p
